Organism: Homo sapiens
Source: ChEA3 tissue library, adipose
Content: genes co-expressed with the factor in samples of this tissue

Co-expressed genes (299):
TAC4, RBBP4P2, SEPTIN7P6, RP11-275F13.3, FRMPD3, NBEA, SLC12A5, CYP4F2, NKX2-2, HNRNPU, CR1, AKAP13, ARAP2, SCN3A, MYB, CTTNBP2NL, AL078584.1, EEF1DP3, KRT18P4, UBE2L4, PCBP2P1, PTMAP5, HMBOX1, RP11-668G10.2, KRT8P46,
SRGAP2, TSC22D2, R3HDM2P2, AGO2, CTC-250P20.2, SON, NKD1, RELT, TUBA3D, TIAM2, TAOK1, BCOR, AL365273.1, KRT18P57, UGT1A6, ROCK1, RP5-1099D15.1, RPS4XP16, PSPC1, KRT6C, SPECC1L-ADORA2A, ZNF608, CDC14A, RP11-1036E20.7, EPC1,
MC1R, CSNK1G1, HAPSTR1, KRT8P44, ZBTB35, TSSK1B, KCNN3, KCNJ13, KRT18P31, OVOL1, KHDRBS2, TAF1, ESRRAP2, PDXDC2P, RP11-144C15.1, STK4, RRN3P2, CYP4F23P, TLR2, TMEM184A, ARHGEF38, R3HDM2, MT3, GANC, PDPK1,
KIF27, ATP6V0D2, USP54, RP11-458D21.5, PDPK2P, PTENP1, ZNF267, RP11-497H16.7, LRP4, AMZ1, LYPD8, DNMBP, TUBA4A, INSL6, RP3-354N19.3, RBFOX1, CREB1, ODF2, BMS1P1, BMS1P2, GPATCH2L, MAGI3, NFATC3, BMS1P4, PPP1R9B,
MYCN, SMURF1, KRT8P33, NBPF1, GAD1, EML6, TUBBP5, FUT4, RASGEF1B, PPP2R2B, SLC6A19, KCNJ10, IGHEP2, ADAMTS17, ZNF154, AC018735.1, VSTM2A, PLEKHO1, UHRF2P1, NCOR1P1, NLK, FBXL13, RRN3P3, AC243587.1, HMGN2P5,
ENHO, PARGP1, ATRNL1, RP3-449O17.1, LCOR, DGKD, RPL18P10, IGSF5, CSPG4P10, SIGLEC14, ARK2N, AC097523.3, EIF2AK3, YTHDF3, TIMM23B, AC006116.20, CC2D2B, CHFR, DTNB, CAMK2A, SLC6A17, CCDC150P1, SCG3, HMGB1P21, INO80D,
MYOT, RP3-370M22.8, HNRNPA1P68, BEND3P3, RP11-381O7.3, BMS1P12, KRAS, CSPG4P11, ZSWIM8, RP11-346M5.1, PTMAP2, ALG10, KRT18P60, TAS2R12P, ACTG1P14, HOXA6, CASP8AP2, ADAM20P1, CPSF1P1, NLRP11, TUNAR, OR2A1, SCN1A, FAM91A1, DYRK2,
GHRL, SLC71A3P, ADGRL3, SUMO2P8, PTPN9, SDHAP1, DUXAP9, PCBP2, HNRNPA1L3, PLA2G4F, SIGLEC11, CICP16, RPL23AP11, FOXD3, CLCA1, RP5-1021I20.4, KCNN2, SUGT1, CEP152, RP11-184J23.2, BMS1P17, WRN, RP11-465B22.3, SYT16, AF011889.5,
RP5-867C24.1, SPDYE1, MSL2, ALG1L2, LRRC37BP1, AC007040.11, RP11-697N18.3, RP11-100G15.12, RPL13P6, MATN1, ANKFN1, GNRHR, CTD-2666L21.1, GUSBP2, RP11-495P10.10, TRPV5, PKD2L2, ANKRD20A5P, EEF1DP7, MED28P3, RPL23AP18, HMGN2P35, GBGT1, SLC22A4, TMEM260,
AC092835.2, MED6, GALNT7, KRT8P39, CLCA4, ARID1A, GOLGA8DP, PFN1P10, RP11-506B6.7, TNFRSF10A, AGAP1, CD99P1, KRT8P3, STPG4, KRT18P7, ZNF839P1, RP11-308D16.2, RP11-353N4.5, RP11-211G3.2, HIVEP2, P2RY1, LRRC37A4P, STRIP1, ACTG1P10, TRIM17,
NONOP2, RP11-574K11.31, PARG, AC005042.2, ZNF718, RP1-131F15.2, UNC5A, CHTOP, BMS1P22, RP11-848G14.2, DMXL2, PFN1P2, RPL23AP64, ZC3H12B, ZC3H10, RP11-295P9.13, RNASE2, RP11-119D9.4, RAB28P5, CTB-167G5.6, RP3-454G6.2, RUNDC3A, BMS1, EIF4ENIF1, RP11-231C14.6,
WDFY3, SUGT1P3, PTEN, RPS10P14, FSTL5, AC093642.5, AC092798.2, ENPP7P1, EAF1, AC007875.2, SEPTIN14P19, MALRD1, CCDC196, PRSS51, SLC68A1, ARIH1, MGAM2, POLR1HASP, PMM2, PPP1R2, RAB40AL, ANKRD20A1, RSU1P2, RSU1P3

Transcription factor: TET3 (tet methylcytosine dioxygenase 3)
